# GO0046548 retinal rod cell development

Organism: Homo sapiens
Source: miEAA, miRWalk GO mature

microRNAs (8):
- hsa-miR-197-3p
- hsa-miR-200c-3p
- hsa-miR-21-5p
- hsa-miR-22-3p
- hsa-miR-335-5p
- hsa-miR-375-3p
- hsa-miR-92a-3p
- hsa-miR-99b-3p
